GO term: double-stranded DNA 3'-5' DNA exonuclease activity
Species: Macaca mulatta
Database: Gene Ontology annotations
Description: Catalysis of the sequential cleavage of mononucleotides from a free 3' terminus of a double-stranded DNA molecule.
Identifier: GO:0008311
Synonyms: double-stranded DNA 3'-5' exodeoxyribonuclease activity
Parent terms: is a 3'-5'-DNA exonuclease activity; is a double-stranded DNA exodeoxyribonuclease activity
Aspect: molecular function
Evidence codes: IBA biological aspect of ancestor; IEA electronic annotation

Genes annotated directly (5):
- APEX2 (apurinic/apyrimidinic endodeoxyribonuclease 2): enables, IBA; IEA
- A0A5F7ZTT7: enables, IBA; IEA
- APEX1 (apurinic/apyrimidinic endodeoxyribonuclease 1): enables, IBA; IEA
- TREX1 (three prime repair exonuclease 1): enables, IEA
- RAD9A (RAD9 checkpoint clamp component A): enables, IEA
